Organism: Rattus norvegicus
Source: Gene Ontology annotations
Aspect: molecular function
Evidence codes: IEA electronic annotation; ISO sequence orthology

Genes annotated directly (4):
- Ndst1 (N-deacetylase and N-sulfotransferase 1): enables, IEA; ISO
- Ndst4 (N-deacetylase and N-sulfotransferase 4): enables, IEA; ISO
- Ndst2 (N-deacetylase and N-sulfotransferase 2): enables, IEA; ISO
- Ndst3 (N-deacetylase and N-sulfotransferase 3): enables, ISO

GO term: N-acetylglucosamine deacetylase activity
Catalysis of the reaction: N-acetyl-D-glucosamine + H2O = D-glucosamine + acetate.
Identifier: GO:0050119
Parent terms: is a hydrolase activity, acting on carbon-nitrogen (but not peptide) bonds, in linear amides; is a deacetylase activity
